microRNA set: CAUGGUG
Species: Gallus gallus
Database: miEAA, miRBase Seed family mature

microRNAs (2):
- gga-miR-6657-3p
- gga-miR-7483-5p
